GO term: positive regulation of pyloric antrum smooth muscle contraction
Species: Homo sapiens
Database: Gene Ontology annotations
Description: Any process that increases the frequency, rate or extent of any pyloric antrum smooth muscle contraction.
Identifier: GO:0120072
Parent terms: is a regulation of pyloric antrum smooth muscle contraction; is a positive regulation of gastro-intestinal system smooth muscle contraction
Regulates: positively regulates pyloric antrum smooth muscle contraction
Aspect: biological process
Evidence codes: IEA electronic annotation

Genes annotated directly (1):
- KIT (KIT proto-oncogene, receptor tyrosine kinase): involved in, IEA
